positive regulation of DNA damage checkpoint
Sus scrofa, Gene Ontology annotations

Any process that activates or increases the frequency, rate or extent of a DNA damage checkpoint.

Identifier: GO:2000003
Parent terms: is a positive regulation of cell cycle checkpoint; is a regulation of DNA damage checkpoint
Regulates: positively regulates DNA damage checkpoint signaling
Child terms with annotated genes: positive regulation of mitotic DNA damage checkpoint (1)
Aspect: biological process
Evidence codes: IEA electronic annotation

Genes annotated directly (2):
- TTI1 (TELO2 interacting protein 1): involved in, IEA
- CCAR2 (cell cycle and apoptosis regulator 2): involved in, IEA

Further genes annotated to more specific terms (1):
MAP3K20
